Gene list: negative regulation of cellular process (GO:0048523)
Species: Danio rerio
Database: FishEnrichr library GO Biological Process 2018
Set type: genes annotated to a Gene Ontology biological process

Genes (51):
txndc12, btg2, igfbp2b, ccn6, skor2, llgl2, si:dkey-42i9, hdac1, ptpn11a, piwil1, blm, sirt2, cdkn1bb, wt1a, smarcb1a, fbxw7, adcyap1b, etv5a, pacrg, igfbp2a, igfbp1a, si:dkey-79d12, smyd2b, skia, wnt11,
skor1a, osgn1, btg3, si:dkey-183c2, plxna1a, cyr61, shha, btg1, ccn5, men1, osgin2, skor1b, btg4, ripor2, adcyap1a, plxna1b, skib, wt1b, rnf167, impact, si:ch211-127b11, tp53, piwil2, ccsapb, mul2,
cdkn1ba
